Organism: Rattus norvegicus
Source: Reactome, Enrichment Map gene sets
Note: members projected from human orthologs

Genes (54):
- Bcl10 (BCL10, immune signaling adaptor)
- Ubc (ubiquitin C)
- Usp5 (ubiquitin specific peptidase 5)
- Ube2e1 (ubiquitin-conjugating enzyme E2E 1)
- Prkdc (protein kinase, DNA-activated, catalytic subunit)
- Ube2d1 (ubiquitin-conjugating enzyme E2D 1)
- Rnf20 (ring finger protein 20)
- Ube2k (ubiquitin-conjugating enzyme E2K)
- Hist1h2bq (histone cluster 1 H2B family member Q)
- Uba6 (ubiquitin-like modifier activating enzyme 6)
- Pex5 (peroxisomal biogenesis factor 5)
- Otulin (OTU deubiquitinase with linear linkage specificity)
- Ube2g1 (ubiquitin-conjugating enzyme E2G 1)
- Ubbl1 (ubiquitin B like 1)
- Rnf40 (ring finger protein 40)
- Cdc34 (cell division cycle 34, ubiquitin conjugating enzyme)
- Ube2d3 (ubiquitin-conjugating enzyme E2D 3)
- Ube2w (ubiquitin-conjugating enzyme E2W)
- Ube2d2 (ubiquitin-conjugating enzyme E2D 2)
- Ube2q2 (ubiquitin conjugating enzyme E2 Q2)
- H2bc12 (H2B clustered histone 12)
- Hist1h2bc
- Ube2l3 (ubiquitin-conjugating enzyme E2L 3)
- Ube2z (ubiquitin-conjugating enzyme E2Z)
- Ube2r2 (ubiquitin-conjugating enzyme E2R 2)
- ENSRNOG00000066901
- Ube2t (ubiquitin-conjugating enzyme E2T)
- Rnf181 (ring finger protein 181)
- Rps27a (ribosomal protein S27a)
- Ctr9 (CTR9 component of Paf1/RNA polymerase II complex)
- Paf1 (PAF1 component of Paf1/RNA polymerase II complex)
- Uba1 (ubiquitin-like modifier activating enzyme 1)
- Ube2g2 (ubiquitin-conjugating enzyme E2G 2)
- Ube2a (ubiquitin-conjugating enzyme E2A)
- Uchl3 (ubiquitin C-terminal hydrolase L3)
- Ube2h (ubiquitin-conjugating enzyme E2H)
- Hist1h2bo (histone cluster 1 H2B family member O)
- Ube2c (ubiquitin-conjugating enzyme E2C)
- Wac (WW domain containing adaptor with coiled-coil)
- Skic8 (SKI8 subunit of superkiller complex)
- Ube2b (ubiquitin-conjugating enzyme E2B)
- H2bc1 (H2B clustered histone 1)
- Ube2e3 (ubiquitin-conjugating enzyme E2E 3)
- Ubb (ubiquitin B)
- Pex2 (peroxisomal biogenesis factor 2)
- Ube2s (ubiquitin-conjugating enzyme E2S)
- Rnf144a (ring finger protein 144A)
- Usp7 (ubiquitin specific peptidase 7)
- Pex10 (peroxisomal biogenesis factor 10)
- Pex12 (peroxisomal biogenesis factor 12)
- Pex14 (peroxisomal biogenesis factor 14)
- Pex13 (peroxisomal biogenesis factor 13)
- Leo1 (LEO1 component of Paf1/RNA polymerase II complex)
- Cdc73 (cell division cycle 73)

Pathway: Protein ubiquitination
Identifier: 10186737
